Gene set: Juvenile Spinal Muscular Atrophy
Species: Homo sapiens
Database: Harmonizome dataset DisGeNET Gene-Disease Associations
Description: OMIM mapping confirmed by DO. [SN]. (Human Disease Ontology, DOID_12376)
Link: https://www.disgenet.org/browser/0/1/0/C0152109
Set type: disease
Association: gene-disease associations curated from genetic association studies
Measurement: genetic association by data aggregation from genome-wide association and other genetic association studies

Genes (11):
- SMN2 (survival of motor neuron 2, centromeric)
- TK2 (thymidine kinase 2)
- PMP22 (peripheral myelin protein 22)
- DYNC1H1 (dynein cytoplasmic 1 heavy chain 1)
- VAPB (VAMP associated protein B and C)
- HEXA (hexosaminidase subunit alpha)
- SNRPN (small nuclear ribonucleoprotein polypeptide N)
- STMN1 (stathmin 1)
- SNURF (SNRPN upstream open reading frame)
- SMN1 (survival of motor neuron 1, telomeric)
- NAIP (NLR family apoptosis inhibitory protein)
